Transcription factor: CBF1 (Cbf1p)
Species: Saccharomyces cerevisiae
Database: UniBind robust binding sites
Method: ChIP-seq peaks with a well-placed motif match, within 500 bases of a transcription start site

Genes with a site, most supported first (584):
GDH3, BDH1, CYC3, DRS2, PSK1, LDS1, CYS3, EFB1, SSA1, SNR18, BOI1, PRS4, YBL068W-A, YBL028C, ACH1, HTB2, HTA2, MNN2, ATP3, REB1, YBR090C, TIM12, PCS60, YBR223W-A, HIS7,
SPO23, RCF3, YBR287W, GLK1, YCL041C, YCL042W, PDI1, LSB5, GRX1, ADP1, YCR087C-A, ABP1, MSH3, CDC39, GDH2, SEC31, STE7, YDL159W-A, TRM3, ATG20, PMT1, OPI6, RPN6, SRP14, AHK1,
BRE1, RAD59, RPN4, TRP1, SNR47, YDR061W, IPT1, YDR094W, YDR095C, PDS1, YDR114C, MRX14, DOP1, STB3, YDR169C-A, CCT6, RVB1, HST4, YDR246W-A, MET32, CHL4, GIC2, COI1, RPP2B, YDR396W,
NCB2, THI74, APT2, YDR442W, CWC21, KRE2, SAM2, SMT3, APA2, CAB1, STH1, HIS5, YIL115W-A, MOB1, PFK26, AVT7, SER33, MET30, YIL046W-A, ULP2, YIL032C, PAN1, YNCI0011W, MET28, YAP5,
LYS1, YIR042C, DLD3, IES6, YEL045C, GLY1, RIP1, MNN1, AFG3, SAH1, HOM3, HIS1, FCY22, GPP2, TDA2, VTC1, YOS1, YER091C-A, IES5, PUP3, RAD51, PRS2, UBC6, LSM4, BOI2,
DSE1, YER145C-A, LSM5, BMH1, YER186C, HAC1, YFL032W, RIM15, SMX2, LPD1, RUF20, VTC2, FAB1, MET10, QCR6, KGD4, HXK1, RTG2, YGL072C, PYC1, YGL063C-A, SDS23, YGL041C, YGL034C, MIG1,
EAT1, YGR016W, NAG1, SCM4, SNR48, PAC10, YGR079W, PIL1, GTO1, CYS4, RTS3, ELP2, ADE3, HSV2, AZR1, BNS1, PHO81, SCW4, MUP3, YHL037C, SHU1, QCR10, YHR032W-A, SRB2, NCP1,
YHR070C-A, GAR1, TRA1, NSG1, WSS1, SPL2, ARO9, CBP1, RPL17B, ATG27, DAS1, YJL150W, SNA3, TIM17, LCB3, YJL135W, DPI8, MRS3, PHO86, YJL119C, YNCJ0006W, GSH1, BNA3, TIM54, LOG1,
VTC4, APS2, PTK2, RSM7, DMO1, ATP2, MET5, HOM6, YJR140W-A, YJR146W, HMS2, MNN4, DPH2, ACP1, FAS1, MDH1, PUT3, ATP7, CAP1, MET14, RPS21A, BET3, MET1, SIS2, YKR073C,
YNCK0021W, YLL020C, COX17, PSR1, GAL2, SUL2, TIS11, RKM5, GID11, YLR149C-A, STM1, IDP2, YLR222C-A, PDR8, BOP2, YLR279W, YLR280C, RSO55, PUT7, YLR302C, MET17, YNCL0037W, DUS3, YLR402W, RPL6B,
YML122C, YML119W, PSP2, YML018C, YAP1, YMR082C, ADH3, YMR194C-A, CMC4, VTI1, CIK1, YMR254C, GFD1, ATM1, PSE1, POP3, ATX1, CSL4, POP1, NOP13, PGA2, MET4, RPS7B, APP1, YNL095C,
RNH201, MTQ1, YDJ1, NCE103, IDH1, CIT1, YNR001W-A, SUF10, PHO91, HUB1, ABZ1, SHR5, PKH2, MET22, ALG6, HIR2, CKB2, VHS3, YNG1, DDP1, RPS30B, FYV12, SER1, VPH1, MPD1,
YOR289W, YOR292C, YOR318C, SNC2, PDR10, PUT4, ATF1, AMF1, HFI1, RVB2, ENV7, FLC1, COA2, GUP2, DAP1, PEX25, IMT2, ERI1, PNG1, SEC62, HTC1, YPL068C, LCL1, MNN9, CTF19,
VTC3, NOT5, SUP16, RPL11A, PRE2, ASN1, SNR45, OPT2, ARR2, ARR3, FLC2, ACS1, TRN1, YAR010C, TGA1, YNCA0006C, ECM13, YBL044W, YBL036C, YBL029C-A, YNCB0006W, SLM4, ECM33, YNCB0016W, YNCB0015W,
UBC4, PBY1, HSL7, YBR134W, CKS1, YBR144C, ADH5, YCR025C, SNR65, PWP2, BUD31, YCR064C, SUP61, TUP1, YCR085W, YNCC0014W, INH1, BPL1, YFH1, EXP1, RPS16B, LHP1, SLC1, PTC1, KCS1,
YDR034C-C, YDR034C-D, YNCD0008W, RSM10, GCD6, YNCD0017W, YDR261W-A, YDR261W-B, YNCD0019C, CIA1, MSW1, YDR278C, YNCD0021C, PHM6, PFU1, PMT7, YNCD0022C, YPR1, SXM1, YNCD0028W, RPS18A, PAN6, FLX1, SNR68, RRT14,
YNCI0004W, YIL054W, YKE4, YNCI0008C, EST3, YNCI0010C, RMD6, PCM1, UTR2, YNCE0010W, HMF1, PET117, SUP19, YNCE0016C, YER188C-A, EPL1, SUF9, SPT16, STR3, SCS3, YGL123C-A, RPS2, YNCG0009C, TYW3, YNCG0017W,
YNCG0021W, YNCG0023C, YGR146C-A, YNCG0036W, YGR164W, MRPS35, YNCG0038C, RNR4, KEL2, YGR240C-A, MGA1, SOD2, YHR112C, APE4, DCD1, YHR145C, SUF8, YAP1801, MPC2, YHR175W-A, FMO1, PFS1, YNCH0016C, RPS4B, SWE1,
CIS3, PRY1, YJL077W-A, YJL077W-B, PRY3, YJL052C-A, TDH1, YNCJ0012W, YNCJ0011W, YNCJ0013C, YNCJ0014C, RNR2, YJL027C, CTK2, SUP51, TDH2, MET3, YNCJ0026W, CBF1, OPI3, MOG1, YKL097C, YKL068W-A, SNR69, KAE1,
YNCK0018C, SKG1, SIR1, YNCL0001W, MLH2, YNCL0004C, ICT1, MIM2, YLR108C, AHP1, RDN5-6, YLR161W, YLR162W, RRT15, UPS2, YLR169W, APS1, YLR171W, YLR235C, YLR236C, THI7, GSY2, YLR269C, DCS1, HRI1,
YNCL0040W, BDF1, YLR400W, RPL31B, YLR406C-A, DIF1, YLR437C-A, CAR2, PHO84, GTR1, CAC2, YML057C-A, CMP2, SUR7, YML053C, VPS71, SUF7, YNCM0009C, ARG80, YNCM0024W, ASC1, SNR24, RRB1, MIN3, SNR83,
YMR196W, DML1, TDA1, YNL337W, YNL338W, SNR40, ZWF1, URE2, PLS1, YNL097W-A, RAS2, EOS1, AQR1, YNL054W-A, YNL054W-B, POR1, YNCN0008C, YNL043C, YNL042W-B, YNCN0009W, YNCN0011W, RCF2, ARE2, YOL155W-A, SMF1,
RPS15, YOL013W-A, YOL013W-B, YNCO0011W, YOR072W-B, SGO1, SUF11, YOR082C, WHI5, YVC1, YNCO0018W, NUP1, KTR1, YNCO0019W, PDR5, DFR1, BUD7, YOR316C-A, YNCO0031W, YOR365C, SCP1, YPL264C, ATG41, YPL250W-A, RRD2,
YPL152W-A, RPL5, GDE1, RPS6A, MOT1, YPR064W, TKL1, YPR074W-A, RGC1
